GO term: sterol transfer activity
Species: Dictyostelium discoideum
Database: Gene Ontology annotations
Description: Removes a sterol from a membrane or a monolayer lipid particle, transports it through the aqueous phase while protected in a hydrophobic pocket, and brings it to an acceptor membrane or lipid particle.
Identifier: GO:0120015
Synonyms: sterol carrier activity
Parent terms: is a lipid transfer activity
Aspect: molecular function
Evidence codes: IBA biological aspect of ancestor

Genes annotated directly: enables, IBA (4):
DDB_G0272406, DDB_G0275287, DDB_G0267942, DDB_G0272144
